GO term: neurotrophin receptor binding
Species: Homo sapiens
Database: Gene Ontology annotations
Description: Binding to a neurotrophin receptor.
Identifier: GO:0005165
Parent terms: is a cytokine receptor binding
Child terms with annotated genes: nerve growth factor receptor binding (1); neurotrophin p75 receptor binding (1); neurotrophin TRK receptor binding (6)
Aspect: molecular function
Evidence codes: IEA electronic annotation

Genes annotated directly (1):
- NTF3 (neurotrophin 3): enables, IEA

Further genes annotated to more specific terms (8):
BEX3, EFNA5, FRS2, GRB2, NTRK1, PIK3R1, PLCG1, SHC1
